Organism: Caenorhabditis elegans
Source: WormBase phenotype annotations

Genes whose perturbation gives this phenotype (4):
- ace-1: (allele) WB:WBVar00095133
- ace-2 (Carboxylic ester hydrolase): (allele) WB:WBVar00145393
- ace-3 (Carboxylic ester hydrolase): (allele) WB:WBVar00142796
- ace-4 (Carboxylic ester hydrolase): (allele) WB:WBVar00142796

Phenotype: acetylcholinesterase reduced
Any variation that results in a decrease of acetylcholine esterase levels, compared to control.
Identifier: WBPhenotype:0000177
Parent terms: is a enzyme activity reduced
